Organism: Danio rerio
Source: FishEnrichr library GO Biological Process GeneRIF Predicted zscore
Set type: genes predicted for the term from their co-expression with genes already linked to it

Genes (92):
- acvrl1 (activin A receptor like type 1)
- ahr2 (aryl hydrocarbon receptor 2)
- aqp1a.1 (aquaporin 1 (Colton blood group) a, tandem duplicate 1)
- aqp8a.1 (aquaporin 8a, tandem duplicate 1)
- bmp10 (bone morphogenetic protein 10)
- cav1 (caveolin 1)
- ccdc80 (coiled-coil domain containing 80)
- cdh5 (cadherin 5)
- cisha (cytokine inducible SH2 containing protein a)
- cldn5a (claudin 5a)
- creb3l2 (cAMP responsive element binding protein 3 like 2)
- crip2 (cysteine rich protein 2)
- cxcl18b (chemokine (C-X-C motif) ligand 18b)
- cyp26b1 (cytochrome P450 family 26 subfamily B member 1)
- ddit3 (DNA damage inducible transcript 3)
- dll4 (delta like canonical Notch ligand 4)
- dpt (dermatopontin)
- dusp6 (dual specificity phosphatase 6)
- dysf (dysferlin, limb girdle muscular dystrophy 2B (autosomal recessive))
- ednraa (endothelin receptor type Aa)
- egfl7 (EGF like domain multiple 7)
- egfra (epidermal growth factor receptor a (erythroblastic leukemia viral (v-erb-b) oncogene homolog, avian))
- egr1 (early growth response 1)
- ehd1b (EH domain containing 1b)
- eng (endoglin)
- epas1b (endothelial PAS domain protein 1b)
- esama (endothelial cell adhesion molecule a)
- f10 (coagulation factor X)
- fhl1b (four and a half LIM domains 1b)
- flt1 (fms related receptor tyrosine kinase 1)
- flt4 (fms related receptor tyrosine kinase 4)
- fn1b (fibronectin 1b)
- fosab (Fos proto-oncogene, AP-1 transcription factor subunit b)
- fosl2 (FOS like 2, AP-1 transcription factor subunit)
- foxc1b (forkhead box C1b)
- gadd45ab (growth arrest and DNA damage inducible alpha b)
- gas6 (growth arrest specific 6)
- gna12a (G protein subunit alpha 12a)
- heg1 (heart development protein with EGF like domains 1)
- hes1 (hes family bHLH transcription factor 1)
- hey2 (hes related family bHLH transcription factor with YRPW motif 2)
- hspg2 (heparan sulfate proteoglycan 2)
- igf2b (insulin like growth factor 2b)
- il4r.1 (interleukin 4 receptor, tandem duplicate 1)
- il6st (interleukin 6 cytokine family signal transduce)
- jdp2b (Jun dimerization protein 2b)
- jun (Jun proto-oncogene, AP-1 transcription factor subunit)
- kank3 (KN motif and ankyrin repeat domains 3)
- kdr (kinase insert domain receptor (a type III receptor tyrosine kinase))
- kdrl (kinase insert domain receptor like)
- klf6a (KLF transcription factor 6a)
- loxl3b (lysyl oxidase like 3b)
- ltbp3 (latent transforming growth factor beta binding protein 3)
- mdka (midkine a)
- mmp14a (matrix metallopeptidase 14a (membrane-inserted))
- mmp14b (matrix metallopeptidase 14b (membrane-inserted))
- mmp15a (matrix metallopeptidase 15a)
- mmp2 (matrix metallopeptidase 2)
- msna (moesin a)
- myo1cb (myosin Ic, paralog b)
- nog2 (noggin 2)
- notch1b (notch receptor 1b)
- pdgfrb (platelet-derived growth factor receptor, beta polypeptide)
- pgrmc1 (progesterone receptor membrane component 1)
- plod1a (procollagen-lysine, 2-oxoglutarate 5-dioxygenase 1a)
- prdm5 (PR domain containing 5)
- ptges (prostaglandin E synthase)
- rap1b (RAP1B, member of RAS oncogene family)
- rhoua (ras homolog family member Ua)
- robo4 (roundabout, axon guidance receptor, homolog 4 (Drosophila))
- s1pr1 (sphingosine-1-phosphate receptor 1)
- sdc2 (syndecan 2)
- sdc4 (syndecan 4)
- shha (sonic hedgehog signaling molecule a)
- smad1 (SMAD family member 1)
- smad3a (SMAD family member 3a)
- socs3a (suppressor of cytokine signaling 3a)
- sox18 (SRY-box transcription factor 18)
- sox7 (SRY-box transcription factor 7)
- sparc (secreted protein, acidic, cysteine-rich (osteonectin))
- spry4 (sprouty homolog 4 (Drosophila))
- stab2 (stabilin 2)
- tgfb1a (transforming growth factor, beta 1a)
- tgfb3 (transforming growth factor, beta 3)
- tie1 (tyrosine kinase with immunoglobulin-like and EGF-like domains 1)
- tmem88a (transmembrane protein 88 a)
- tnfrsf1a (tumor necrosis factor receptor superfamily, member 1a)
- tpm4a (tropomyosin 4a)
- trpv4 (transient receptor potential cation channel, subfamily V, member 4)
- wnt4 (wingless-type MMTV integration site family, member 4)
- wt1b (WT1 transcription factor b)
- yap1 (Yes1 associated transcriptional regulator)

Gene set: regulation of endothelial cell differentiation (GO:0045601)
